Cell type: Xylem, Root
Species: Arabidopsis thaliana
Database: singleCellBase
Papers: Spatiotemporal Developmental Trajectories in the Arabidopsis Root Revealed Using High-Throughput Single-Cell RNA Sequencing
Tissue: Root

Markers, PMID 30913408 (6):
BHLH144, IRX6, MYB46, MYB83, scpl35, SHR
